Organism: Xenopus tropicalis
Source: Alliance of Genome Resources disease annotations
Evidence codes: IEA electronic annotation

Associated genes (1):
- kcnj13 (potassium inwardly rectifying channel subfamily J member 13): implicated via orthology, IEA based on KCNJ13 (Hsa)

Disease: snowflake vitreoretinal degeneration
An eye degenerative disease characterized by fibrillar degeneration of the vitreous humor, early-onset cataract, minute crystalline deposits in the neurosensory retina, and retinal detachment that has material basis in heterozygous mutation in KCNJ13 on chromosome 2q37.1.
Identifier: DOID:0111570
Synonyms: snowflake degeneration in hereditary vitreoretinal degeneration; SVD; vitreoretinal degeneration, Snowflake type
Parent terms: is a autosomal dominant disease; is a retinal degeneration; is a eye degenerative disease
